Organism: Homo sapiens
Source: Enrichr library Rare Diseases AutoRIF ARCHS4 Predictions
Set type: genes associated with a disease
Resource: https://amp.pharm.mssm.edu/geneshot/

Genes (200):
ABCC1 AC090094.1 ACOT11 ACTN1 ACTN4 ADAM9 AFAP1 AFF4 AHNAK ANKLE2 ANO6 AOPEP APOL6 ARHGAP29 ARHGEF12 ASPH ATP8B1 AVL9 B4GALNT2 BCL9L BIRC6 BLOC1S6 BMP1 CAPN2 CAST
CAV2 CAVIN1 CCDC125 CCDC9B CCN1 CCN2 CD151 CDC42BPB CFLAR CHPF2 CLIP1 CLN5 CPD CREB3L2 CRIM1 CRYBG3 CSRP1 CTD-2182N23.1 CTNND1 CYBRD1 DNAJC10 DOCK1 DOCK9 DST ECE1
EHD2 EPAS1 EPG5 EPHA2 ESYT2 EVC EXT1 FAM241A FBLIM1 FBN1 FLNB FN1 FNDC3B FOSL2 FOXE1 FRK GALNT10 GNA11 GNG12 GOLGA3 H6PD HDLBP HEG1 HERC4 HNRNPA1P54
HSPG2 IGF2R IL13RA1 IL6ST INF2 IRS1 ITGA3 ITGAV ITGB1 ITPR3 ITPRIPL2 IYD JCAD KANK2 KIAA1328 KIF13A KIFC3 KIRREL1 KYNU LAMB1 LAMB2 LAMC1 LASP1 LMNA LMO7
LOXL2 LPP LRP1 LTBP2 LTBR MACF1 MALL MATN2 MAVS MET MGAT4B MICAL2 MIPOL1 MORC4 MPRIP MVP MXRA7 MYH9 MYLK MYO1C MYO1E MYOF NDST1 NEDD4 NEDD9
NFAT5 NIBAN2 NOPCHAP1 NOTCH2 NPLOC4 OSMR PALM2AKAP2 PARVA PAX8 PCNX1 PCSK7 PIEZO1 PLA2R1 PLCB3 PLEC PLOD2 PLXNB2 PPARA PTPN14 PTPRB PVR RBMS2 RIC1 RPAP2 RRBP1
RREB1 SFT2D2 SGMS2 SH3PXD2A SLC12A4 SLC16A3 SLC26A4 SLC26A7 SLC35F5 SMG1 SMG1P1 SMTN SNTB2 SNX33 SPTBN1 SULT1B1 SYNJ2 SZT2 TACC1 TBC1D2B TBX3 TEAD1 TEP1 TGFBR2 TGOLN2
THBS1 THSD4 TLN1 TMEM45A TMOD3 TNS1 TNS3 TPM4 TPO TRAM2 TRIM56 TRIO TRIP12 TSHR UBR4 UGGT1 USP8 UTRN VCL VPS13D WDPCP WDR1 WTIP ZBTB38 ZNF26

Gene list: Cardiac valvular dysplasia X-linked
